Organism: Homo sapiens
Source: Enrichr library HuBMAP ASCTplusB augmented 2022
Set type: marker genes of a cell type
Resource: https://hubmapconsortium.github.io/ccf-asct-reporter/

Genes (104):
- TRBV5-1 (T cell receptor beta variable 5-1)
- GPR34 (G protein-coupled receptor 34)
- RP11-1094M14.8
- CD3D (CD3 delta subunit of T-cell receptor complex)
- BIN2 (bridging integrator 2)
- THEMIS (thymocyte selection associated)
- MS4A1 (membrane spanning 4-domains A1)
- JAML (junction adhesion molecule like)
- C1QC (complement C1q C chain)
- SIT1 (signaling threshold regulating transmembrane adaptor 1)
- LILRB4 (leukocyte immunoglobulin like receptor B4)
- GZMB (granzyme B)
- CD40LG (CD40 ligand)
- IRF4 (interferon regulatory factor 4)
- SNX20 (sorting nexin 20)
- PTPRC (protein tyrosine phosphatase receptor type C)
- CD84 (CD84 molecule)
- NKG7 (natural killer cell granule protein 7)
- ITK (IL2 inducible T cell kinase)
- LILRB1 (leukocyte immunoglobulin like receptor B1)
- CD53 (CD53 molecule)
- CD300A (CD300a molecule)
- RGS1 (regulator of G protein signaling 1)
- RASAL3 (RAS protein activator like 3)
- CD5 (CD5 molecule)
- CD2 (CD2 molecule)
- SLAMF1 (signaling lymphocytic activation molecule family member 1)
- SPI1 (Spi-1 proto-oncogene)
- SH2D1A (SH2 domain containing 1A)
- CCR2 (C-C motif chemokine receptor 2)
- PRKCB (protein kinase C beta)
- GZMA (granzyme A)
- CD96 (CD96 molecule)
- PARVG (parvin gamma)
- DOK2 (docking protein 2)
- SLA (Src like adaptor)
- CLECL1 (C-type lectin like 1)
- TMEM273 (transmembrane protein 273)
- FCGR3A (Fc gamma receptor IIIa)
- LILRB2 (leukocyte immunoglobulin like receptor B2)
- TRGC1 (T cell receptor gamma constant 1)
- HAVCR2 (hepatitis A virus cellular receptor 2)
- ZAP70 (zeta chain of T cell receptor associated protein kinase 70)
- PRF1 (perforin 1)
- CD247 (CD247 molecule)
- CCL4 (C-C motif chemokine ligand 4)
- TYROBP (transmembrane immune signaling adaptor TYROBP)
- GZMH (granzyme H)
- FASLG (Fas ligand)
- TAGAP (T cell activation RhoGTPase activating protein)
- ARHGAP9 (Rho GTPase activating protein 9)
- TIPE2 (TNF alpha induced protein 8 like 2)
- PYHIN1 (pyrin and HIN domain family member 1)
- MYO1G (myosin IG)
- NCKAP1L (NCK associated protein 1 like)
- AIF1 (allograft inflammatory factor 1)
- SIGLEC8 (sialic acid binding Ig like lectin 8)
- ICOS (inducible T cell costimulator)
- APBB1IP (amyloid beta precursor protein binding family B member 1 interacting protein)
- IKZF1 (IKAROS family zinc finger 1)
- ARRDC5 (arrestin domain containing 5)
- FCGR2B (Fc gamma receptor IIb)
- CD3E (CD3 epsilon subunit of T-cell receptor complex)
- CD244 (CD244 molecule)
- LY86 (lymphocyte antigen 86)
- CD8A (CD8 subunit alpha)
- MS4A6A (membrane spanning 4-domains A6A)
- TREM2 (triggering receptor expressed on myeloid cells 2)
- C1QA (complement C1q A chain)
- GAPT (GRB2 binding adaptor protein, transmembrane)
- CD80 (CD80 molecule)
- TRAT1 (T cell receptor associated transmembrane adaptor 1)
- SASH3 (SAM and SH3 domain containing 3)
- CD163 (CD163 molecule)
- CXCR6 (C-X-C motif chemokine receptor 6)
- TRGC2 (T cell receptor gamma constant 2)
- TRGV10 (T cell receptor gamma variable 10 (non-functional))
- PTGDR (prostaglandin D2 receptor)
- CYTIP (cytohesin 1 interacting protein)
- C3AR1 (complement C3a receptor 1)
- GIMAP7 (GTPase, IMAP family member 7)
- PIK3R6 (phosphoinositide-3-kinase regulatory subunit 6)
- VSIG4 (V-set and immunoglobulin domain containing 4)
- MSR1 (macrophage scavenger receptor 1)
- KLRB1 (killer cell lectin like receptor B1)
- GPR174 (G protein-coupled receptor 174)
- PLEK (pleckstrin)
- ZNF831 (zinc finger protein 831)
- GPR171 (G protein-coupled receptor 171)
- ITGAL (integrin subunit alpha L)
- CLEC10A (C-type lectin domain containing 10A)
- SIGLEC9 (sialic acid binding Ig like lectin 9)
- UBASH3A (ubiquitin associated and SH3 domain containing A)
- MPEG1 (macrophage expressed 1)
- CCR5 (C-C motif chemokine receptor 5)
- IGSF6 (immunoglobulin superfamily member 6)
- MS4A4A (membrane spanning 4-domains A4A)
- CD48 (CD48 molecule)
- MNDA (myeloid cell nuclear differentiation antigen)
- GZMK (granzyme K)
- LCP2 (lymphocyte cytosolic protein 2)
- MS4A7 (membrane spanning 4-domains A7)
- C1QB (complement C1q B chain)
- CD4 (CD4 molecule)

Set: T cell - Pancreas
